# GANAB

Organism: Homo sapiens
Source: Harmonizome dataset Pathway Commons Protein-Protein Interactions
Set type: interacting protein
Association: protein-protein associations from low-throughput or high-throughput protein-protein interaction data
Measurement: association by data aggregation

glucosidase, alpha; neutral AB.  (NCBI Entrez Gene Database, 23193)

Genes (1429):
AAK1, AARS1, AASS, ABAT, ABCB7, ABCD3, ABCE1, ABCF1, ABHD10, ACAA1, ACACA, ACAD9, ACADVL, ACAT1, ACBD3, ACLY, ACO2, ACOT8, ACOX1, ACP1, ACSM3, ACTB, ACTC1, ACTG1, ACTL6A,
ACTN1, ACTN4, ACTR2, ACTR3, ADAMTSL4, ADIPOR1, ADNP, ADRM1, AFAP1, AFDN, AFG3L2, AGFG1, AGK, AGRN, AHCY, AHNAK, AHSG, AIFM1, AIMP1, AIMP2, AK2, AKAP8, AKAP8L, AKR7A2, ALB,
ALDH18A1, ALDH1B1, ALDH2, ALDH3A2, ALDH7A1, ALDOA, ALDOC, ALG1, ALYREF, ANKFY1, ANKHD1, ANKRD17, ANP32A, ANP32B, ANXA1, ANXA2, ANXA3, ANXA5, AP1G1, AP1M1, AP2A1, AP2B1, AP2M1, AP2S1, AP3D1,
APEX1, APMAP, APOB, APOE, APP, APRT, ARF1, ARF3, ARF4, ARF5, ARF6, ARFGEF2, ARG1, ARHGAP1, ARHGEF2, ARL1, ARL2, ARMCX3, ARPC3, ARPC4, ASAH1, ASB11, ASB7, ASNS, ASPH,
ASS1, ATAD3A, ATF2, ATG7, ATIC, ATL3, ATP1A1, ATP2A2, ATP2A3, ATP4A, ATP5F1A, ATP5F1B, ATP5F1C, ATP5ME, ATP5MF, ATP5MK, ATP5PO, ATP6V1B2, ATXN10, ATXN2L, AUP1, AURKA, AURKB, AZI2, BAG2,
BASP1, BCAP31, BCR, BLVRB, BMP2K, BOLA2, BSG, BTF3, BUB1B, BUB3, BYSL, BZW1, C1QBP, CACYBP, CAD, CALCOCO2, CALM1, CALR, CALU, CAMK1D, CAMK2D, CAMK2G, CAMKK2, CAND1, CANX,
CAP1, CAPN1, CAPNS1, CAPRIN1, CAPZB, CAT, CAVIN1, CAVIN3, CBFB, CBL, CBR1, CBX3, CCAR1, CCDC47, CCDC85C, CCN1, CCNA1, CCNH, CCNT1, CCT2, CCT3, CCT4, CCT5, CCT6A, CCT7,
CCT8, CD2AP, CD44, CDC42EP1, CDC5L, CDC73, CDIPT, CDK1, CDK2, CDK3, CDK5, CDYL, CEPT1, CFL1, CHAF1B, CHCHD3, CHD4, CHI3L2, CHLSN, CHMP2A, CHMP4B, CHTF18, CIRBP, CKAP4, CKB,
CLGN, CLIC1, CLN3, CLN5, CLN6, CLPP, CLPX, CLTA, CLTC, CLTCL1, CLU, CMBL, CNBP, CNDP2, CNOT1, COASY, COL8A1, COLGALT1, COPA, COPB1, COPB2, COPE, COPG1, COPG2, CORO1C,
COX15, COX4I1, COXFA4, CPS1, CPSF7, CREB3L4, CRKL, CS, CSDE1, CSE1L, CSNK1A1, CSNK2A1, CSNK2B, CTNNB1, CTNND1, CTPS1, CTSD, CTSH, CTTN, CUL3, CUTC, CYB5R3, CYC1, CYCS, DAGLB,
DARS1, DAZAP1, DBN1, DCD, DCPH1, DDB1, DDOST, DDR1, DDX1, DDX17, DDX18, DDX20, DDX21, DDX39B, DDX3X, DDX42, DDX5, DDX52, DDX6, DECR1, DEK, DES, DHCR24, DHX15, DHX16,
DHX29, DHX30, DHX9, DIAPH1, DIMT1, DLAT, DLD, DLST, DNAJA1, DNAJA2, DNAJA3, DNAJA4, DNAJB1, DNAJB11, DNAJB12, DNAJB6, DNAJC10, DNAJC13, DNAJC7, DNM1L, DNM2, DNMT1, DPM1, DRG1, DSC1,
DSC3, DSG1, DSN1, DSP, DST, DTD1, DYNC1H1, DYNC1I2, DYNC1LI1, DYNC1LI2, DYNLL1, EBNA1BP2, ECPAS, ECSIT, EDC4, EDEM3, EEA1, EEF1A1, EEF1A2, EEF1B2, EEF1D, EEF1E1, EEF1G, EEF2, EFTUD2,
EGFR, EIF2S1, EIF2S2, EIF3A, EIF3B, EIF3C, EIF3D, EIF3E, EIF3F, EIF3G, EIF3H, EIF3I, EIF3K, EIF3L, EIF4A1, EIF4A3, EIF4E, EIF4ENIF1, EIF4G1, EIF4G2, EIF4G3, EIF4H, EIF5A, EIF5B, EIF6,
ELAVL1, ELF3, ELOC, ELP1, EMD, ENO1, EP400, EPN1, EPPK1, EPRS1, EPS15, EPS15L1, ERBIN, ERC1, ERCC3, ERGIC2, ERGIC3, ERLEC1, ERLIN1, ERO1A, ERP29, ERP44, ESD, ESYT1, ESYT2,
ETF1, ETFA, ETV3, EWSR1, EXOSC10, EZR, FAF2, FAM120A, FANCD2, FANCI, FAR1, FARSB, FASN, FBL, FBXO22, FBXO6, FBXW7, FBXW8, FER, FERMT2, FERMT3, FH, FHL2, FIS1, FKBP10,
FKBP1A, FKBP4, FKBP8, FLG2, FLII, FLNA, FLNB, FLNC, FLOT1, FN1, FOSL1, FOXK1, FOXK2, FOXO3, FOXP1, FSCN1, FUBP1, FUBP3, FUS, FUT8, G3BP1, G6PD, GABARAPL2, GAK, GALK1,
GAPDH, GARS1, GART, GATAD2A, GCDH, GCN1, GDI2, GEMIN4, GEMIN5, GFM1, GLB1, GLRX3, GLS, GLUD1, GLUD2, GMPS, GNAI3, GNB1L, GNB2, GNL3, GOLGA2, GOLGA7, GOLGB1, GOT1, GP1BB,
GPI, GPRC5A, GRB2, GRPEL1, GRWD1, GSK3A, GSK3B, GSN, GSTK1, GSTO1, GSTP1, GTF2B, GTF2I, GTF3C1, GTF3C2, GTF3C3, GTF3C4, GTF3C5, GTF3C6, GYS1, H1-1, H1-10, H1-2, H1-4, H1-5,
H2AX, H2BC13, H3-4, H4C6, HACD3, HACL2, HADH, HADHA, HADHB, HASPIN, HAX1, HBA2, HBE1, HBG1, HBG2, HBZ, HDAC1, HDAC2, HDAC5, HDAC6, HDHD5, HEATR1, HEBP1, HEBP2, HELLS,
HEXA, HIBCH, HIGD1A, HIP1, HIP1R, HK1, HK2, HLA-A, HLA-B, HLA-C, HM13, HMGA1, HMGB1, HMGB2, HNRNPA0, HNRNPA1, HNRNPA2B1, HNRNPA3, HNRNPAB, HNRNPC, HNRNPD, HNRNPDL, HNRNPF, HNRNPH1, HNRNPH3,
HNRNPK, HNRNPL, HNRNPM, HNRNPR, HNRNPU, HNRNPUL1, HNRNPUL2, HP1BP3, HRNR, HSD17B10, HSD17B12, HSD17B4, HSF1, HSF2, HSP90AA1, HSP90AB1, HSP90B1, HSPA1B, HSPA1L, HSPA4, HSPA4L, HSPA5, HSPA8, HSPA9, HSPB1,
HSPBP1, HSPD1, HSPE1, HSPH1, HTATSF1, HUWE1, HYOU1, IARS1, IDH1, IDH2, IDH3A, IDH3B, IDH3G, IDS, IFIH1, IGF2BP1, IGF2BP2, IGF2BP3, IGF2R, IGHG1, IKBKE, ILF2, ILF3, IMMT, IMPDH2,
INPP4B, INPPL1, IPO13, IPO4, IPO5, IPO7, IPO9, IQGAP1, IQGAP2, IQGAP3, IRAK1, IRF2BP2, IRS4, ISG15, IST1, ITGA2, ITGA4, ITGA5, ITGAL, ITGB1, ITGB2, ITGB4, ITM2B, ITSN2, JUP,
KARS1, KDELR2, KHSRP, KIDINS220, KIF2C, KIFC3, KIR3DL1, KIR3DL2, KLB, KNL1, KPNA2, KPNA4, KPNB1, KRT1, KRT10, KRT13, KRT14, KRT15, KRT16, KRT17, KRT18, KRT19, KRT2, KRT4, KRT5,
KRT6A, KRT6B, KRT7, KRT73, KRT77, KRT78, KRT8, KRT80, KRT9, KTN1, KYNU, LAGE3, LAMB2, LARP1, LARP4B, LARS1, LDHA, LDHB, LDLR, LETM1, LGALS1, LGALS3BP, LIMA1, LMAN1, LMAN2,
LMNA, LMNB1, LONP1, LRPPRC, LRRC59, LSM3, LTA4H, LYPLA1, LYPLAL1, LYZ, LZTR1, MACF1, MACROD1, MACROH2A1, MAD2L1, MAGED1, MAGED2, MAIP1, MAP1B, MAP1LC3A, MAP3K11, MAP4, MAPK1, MAPK13, MAPK14,
MAPK7, MAPK8, MAPKAP1, MARCKS, MARK1, MARK2, MARK3, MARK4, MARS1, MAT2A, MATR3, MAX, MBD3, MBNL1, MCC, MCM2, MCM3, MCM5, MCM6, MCM7, MDH2, MDM2, MDN1, MED14, MELK,
MEMO1, MESD, MET, METTL23, MGME1, MICOS13, MIF, MLEC, MLF2, MMS19, MOGS, MRE11, MRPL19, MRPL53, MRPS22, MRPS23, MRPS34, MRTO4, MSH2, MSH3, MSH6, MSI2, MSN, MTA1, MTA2,
MTHFD1, MTHFD2, MTREX, MVP, MYBBP1A, MYC, MYDGF, MYH10, MYH9, MYL4, MYL6, MYO18A, MYO5C, MYO9A, MYO9B, MZT2B, NAA15, NAA38, NABP2, NACA, NAP1L1, NAP1L4, NAPA, NARS1, NASP,
NAT10, NAXE, NDC80, NDUFA2, NDUFA5, NDUFA8, NDUFAF3, NDUFS1, NDUFS2, NDUFS3, NEK9, NGLY1, NHERF1, NIF3L1, NIP7, NIPSNAP1, NIPSNAP2, NME1, NME2, NME2P1, NONO, NOP2, NOP56, NPEPPS, NPM1,
NQO1, NQO2, NSDHL, NSUN2, NTPCR, NUAK1, NUCLEOLIN, NUDC, NUDT21, NUF2, NUMA1, NUP133, NUP153, NUP155, NUP188, NUP205, NUP210, NUP214, NUP93, OAT, OGT, OPA1, OS9, OSBPL8, OSGEP,
OTUB1, OXSR1, P3H1, P4HA1, P4HA2, P4HB, PA2G4, PABPC1, PABPC4, PAFAH1B3, PAICS, PAK2, PARP1, PCBP1, PCBP2, PCK2, PCM1, PCMT1, PCNA, PDCD10, PDCD6, PDCD6IP, PDE3A, PDHA1, PDHB,
PDIA3, PDIA4, PDIA6, PDLIM7, PDPK1, PEF1, PELO, PES1, PFAS, PFDN2, PFKL, PFKP, PFN1, PGAM1, PGAM5, PGK1, PGM1, PGM2, PGRMC1, PHB1, PHB2, PHF5A, PHGDH, PHLDB2, PI4KA,
PICALM, PIGK, PIK3R2, PIM1, PIN1, PKLR, PKM, PKN1, PKN2, PLCB3, PLEC, PLK1, PLOD1, PLOD2, PLOD3, PLS3, PMF1, PMVK, PNP, POFUT1, POLD1, POLDIP2, POLE, POLR1A, POLR1C,
POLR2A, POLR2B, POLR2H, PON2, PPA1, PPIA, PPIB, PPID, PPIF, PPIH, PPIL1, PPL, PPP1CA, PPP1CB, PPP1CC, PPP2CA, PPP2R1A, PPP2R2D, PPP2R5C, PPP2R5E, PPP6C, PPP6R3, PPT1, PRDX1, PRDX2,
PRDX3, PRDX4, PRDX5, PRDX6, PRKAA1, PRKAA2, PRKAB1, PRKAB2, PRKACA, PRKAG1, PRKAG2, PRKAR2A, PRKCA, PRKCD, PRKCSH, PRKD1, PRKDC, PRMT1, PRMT5, PRPF19, PRPF3, PRPF4, PRPF6, PRPF8, PRRC2A,
PRRC2C, PRXL2A, PSMA1, PSMA2, PSMA3, PSMA4, PSMA5, PSMA6, PSMA7, PSMB1, PSMB2, PSMB3, PSMB4, PSMB5, PSMB6, PSMC1, PSMC2, PSMC3, PSMC4, PSMC5, PSMC6, PSMD1, PSMD11, PSMD12, PSMD13,
PSMD2, PSMD3, PSMD4, PSMD6, PSMD7, PSMD9, PSME3, PSME4, PTBP1, PTGES2, PTGES3, PTK2B, PTPN1, PTPN11, PTPN12, PTPN14, PTPN23, PTPRC, PUF60, PUM1, PUS1, PYCR1, PYGB, QARS, QKI,
QPCTL, RAB10, RAB11A, RAB11B, RAB14, RAB1A, RAB1B, RAB2A, RAB2B, RAB35, RAB5C, RAB5IF, RAB7A, RAC1, RAC2, RACK1, RAD50, RAF1, RALY, RAN, RANBP1, RANBP2, RANGAP1, RAP1A, RAP1B,
RAP2B, RAP2C, RARS1, RAVER1, RBBP7, RBM14, RBM3, RBM4, RBMS2, RBMX, RBPJ, RCC1, RCC2, RCN1, RCN2, RFC2, RFC3, RFC4, RFC5, RHBDD2, RHOC, RIF1, RMDN1, RNF130, RNF5,
RNGTT, RNH1, RPA1, RPL10, RPL10A, RPL11, RPL12, RPL13, RPL13A, RPL14, RPL15, RPL17, RPL18, RPL18A, RPL19, RPL21, RPL22, RPL23, RPL23A, RPL24, RPL26, RPL27, RPL27A, RPL28, RPL29,
RPL3, RPL30, RPL31, RPL32, RPL35, RPL35A, RPL36, RPL37A, RPL38, RPL4, RPL5, RPL6, RPL7, RPL7A, RPL8, RPLP0, RPLP1, RPLP2, RPN1, RPN2, RPP30, RPS10, RPS11, RPS12, RPS13,
RPS14, RPS15A, RPS16, RPS18, RPS19, RPS2, RPS20, RPS21, RPS23, RPS24, RPS25, RPS26, RPS27, RPS27L, RPS28, RPS29, RPS3, RPS3A, RPS4X, RPS5, RPS6, RPS6KA1, RPS6KA3, RPS6KA4, RPS6KA6,
RPS7, RPS8, RPS9, RPSA, RRBP1, RSL1D1, RTCB, RTN4, RUNX1, RUVBL1, RUVBL2, S100A10, S100A11, S100A2, S100A4, S100A7, S100A8, S100A9, SACK1H, SAMHD1, SAR1B, SARS1, SART3, SCAP, SCO2,
SCRIB, SDCBP, SDF2, SDF2L1, SDF4, SDHA, SDHB, SEC22B, SEC23A, SEC24C, SEC31A, SEC61A1, SEC61A2, SEC61B, SEH1L, SEL1L, SEPTIN7, SERBP1, SERPINB12, SERPINH1, SF1, SF3A1, SF3B1, SF3B2, SF3B3,
SF3B4, SFN, SFPQ, SFXN1, SFXN4, SGK1, SGPL1, SH3BP4, SHMT2, SHOC2, SIGMAR1, SIK2, SIK3, SIN3A, SIRT7, SKP1, SLC16A1, SLC1A5, SLC25A1, SLC25A10, SLC25A11, SLC25A12, SLC25A13, SLC25A19, SLC25A21,
SLC25A22, SLC25A3, SLC25A33, SLC25A4, SLC25A5, SLC25A6, SLC2A1, SLC39A7, SLC3A2, SLC7A5, SLIRP, SLIT2, SMARCA4, SMARCA5, SMARCC1, SMC2, SMC3, SMC4, SMCHD1, SMTN, SND1, SNRNP200, SNRNP40, SNRNP70, SNRPA1,
SNRPB2, SNRPD1, SNRPD2, SNRPD3, SNRPE, SNRPF, SNU13, SNX3, SOD2, SPC24, SPR, SPTAN1, SPTBN1, SPTLC1, SQOR, SQSTM1, SRM, SRP14, SRP9, SRPK1, SRPRB, SRSF1, SRSF6, SRSF9, SSBP1,
SSR1, SSR3, SSR4, SSRP1, STAT1, STAT2, STAT3, STAT5B, STAU1, STIP1, STK10, STK3, STK33, STK4, STMN1, STOM, STON2, STRAP, STT3A, STUB1, SUB1, SUCLG1, SUMF2, SUMO2, SUN1,
SUPT5H, SURF4, SWAP70, SYK, SYNCRIP, SYNE1, TACC3, TACSTD2, TAF15, TAGLN2, TANK, TARDBP, TARS1, TARS2, TBC1D15, TBK1, TBKBP1, TCERG1, TCF12, TCP1, TECR, TELO2, TERF1, TERF2, TF,
TFAM, TFE3, TFG, TFRC, TGM3, THAP11, THOC2, TIA1, TIAL1, TIMM13, TIMM23, TIMM44, TIMM50, TIMM9, TIMMDC1, TIMP2, TKT, TLN1, TMED10, TMED2, TMED9, TMEM33, TMEM38B, TMPO, TMX1,
TNFRSF10D, TNIK, TNK1, TNK2, TNPO1, TNPO2, TNS3, TOMM22, TOMM34, TOMM70, TOP1, TOP2A, TOR1A, TOR1B, TP53, TP53BP1, TPI1, TPM1, TPM2, TPM3, TPM4, TPR, TRAF6, TRAFD1, TRAP1,
TRBC1, TRBV12-3, TRIM21, TRIM25, TRIM28, TRIM47, TRIP13, TRMT1, TRMT1L, TRRAP, TSN, TTC27, TTC9C, TTLL12, TTN, TUBA1A, TUBA1B, TUBA1C, TUBA3C, TUBA4A, TUBB, TUBB1, TUBB2A, TUBB2B, TUBB3,
TUBB4A, TUBB4B, TUBB6, TUBG1, TUBGCP2, TXN, TXNDC12, TXNDC5, U2AF2, U2SURP, UBA1, UBA5, UBA52, UBAP2L, UBC, UBE2L3, UBE2M, UBE2NL, UBE2S, UBE3C, UBL5, UBR2, UBR4, UCK2, UFC1,
UFM1, UGDH, UGGT1, ULK1, ULK3, UNC45A, UPF1, UQCRC1, UQCRC2, USP7, UTP18, UTRN, VAMP8, VAPA, VARS1, VASP, VAT1, VCAM1, VCL, VCP, VDAC1, VDAC2, VDAC3, VIM, VPS35,
VPS45, VTA1, WDR1, WDR36, WDR6, WDR77, XPO1, XPO5, XPOT, XRCC5, XRCC6, XRN1, XRN2, YARS1, YBEY, YBX1, YBX3, YES1, YTHDF2, YWHAB, YWHAE, YWHAG, YWHAQ, YWHAZ, ZNF121,
ZNF281, ZNF326, ZNFX1, ZYX

Link: http://www.ncbi.nlm.nih.gov/gene/23193
